# postsynaptic specialization membrane (GO:0099634)

Organism: Mus musculus
Source: miEAA, GO Annotations indirect mature

microRNAs (118):
mmu-let-7b-5p mmu-miR-1187 mmu-miR-1192 mmu-miR-1199-5p mmu-miR-122-5p mmu-miR-128-3p mmu-miR-129-5p mmu-miR-130a-3p mmu-miR-130b-3p mmu-miR-136-5p mmu-miR-139-5p mmu-miR-142a-5p mmu-miR-148a-3p mmu-miR-148b-3p mmu-miR-149-5p mmu-miR-152-3p mmu-miR-15a-5p mmu-miR-17-5p mmu-miR-181a-5p mmu-miR-182-5p mmu-miR-194-5p mmu-miR-1943-5p mmu-miR-1958 mmu-miR-1970 mmu-miR-19a-3p
mmu-miR-19b-3p mmu-miR-1b-5p mmu-miR-223-3p mmu-miR-24-3p mmu-miR-26a-5p mmu-miR-297a-5p mmu-miR-297b-3p mmu-miR-297b-5p mmu-miR-297c-5p mmu-miR-301a-3p mmu-miR-301b-3p mmu-miR-3089-5p mmu-miR-30e-5p mmu-miR-3103-3p mmu-miR-3106-5p mmu-miR-3110-3p mmu-miR-324-3p mmu-miR-329-3p mmu-miR-335-3p mmu-miR-340-5p mmu-miR-344d-3p mmu-miR-344e-3p mmu-miR-3473c mmu-miR-3475-3p mmu-miR-34a-5p
mmu-miR-34b-5p mmu-miR-34c-5p mmu-miR-3572-3p mmu-miR-362-3p mmu-miR-369-3p mmu-miR-374b-5p mmu-miR-376c-3p mmu-miR-3961 mmu-miR-410-3p mmu-miR-425-5p mmu-miR-449a-5p mmu-miR-449b mmu-miR-449c-5p mmu-miR-466a-3p mmu-miR-466a-5p mmu-miR-466b-3p mmu-miR-466c-3p mmu-miR-466d-3p mmu-miR-466d-5p mmu-miR-466e-3p mmu-miR-466e-5p mmu-miR-466f-3p mmu-miR-466h-5p mmu-miR-466i-3p mmu-miR-466i-5p
mmu-miR-466j mmu-miR-466k mmu-miR-466l-3p mmu-miR-466l-5p mmu-miR-466m-3p mmu-miR-466m-5p mmu-miR-466n-3p mmu-miR-466n-5p mmu-miR-466o-3p mmu-miR-466p-3p mmu-miR-466p-5p mmu-miR-466q mmu-miR-467f mmu-miR-467g mmu-miR-493-3p mmu-miR-495-3p mmu-miR-5101 mmu-miR-5112 mmu-miR-5114 mmu-miR-5133 mmu-miR-539-5p mmu-miR-541-5p mmu-miR-546 mmu-miR-599 mmu-miR-665-3p
mmu-miR-668-3p mmu-miR-669b-5p mmu-miR-669c-3p mmu-miR-669f-3p mmu-miR-669m-3p mmu-miR-669m-5p mmu-miR-672-3p mmu-miR-686 mmu-miR-690 mmu-miR-694 mmu-miR-706 mmu-miR-709 mmu-miR-743a-3p mmu-miR-743b-3p mmu-miR-758-3p mmu-miR-7b-5p mmu-miR-9-5p mmu-miR-96-5p
